Organism: Homo sapiens
Source: Enrichr library HuBMAP ASCTplusB augmented 2022
Set type: marker genes of a cell type
Resource: https://hubmapconsortium.github.io/ccf-asct-reporter/

Genes (102):
AASDHPPT ADAMTS3 ADGRL2 ADNP2 ALKBH8 AMOTL1 APBB2 ARL14EP ARL4A ARPP19 ATRN ATXN7L3B AXIN2 B3GLCT BAMBI BBS12 BMPR2 BTBD10 BTRC CCDC6 CDH11 CEMIP2 CNN3 COG3 COL4A2
COL5A2 CRIM1 CUL3 DCAF11 EFNB2 ETNK2 EXD2 FARP1 FNDC3A FOCAD FRAS1 FZD4 GALNT11 GLDC GLT8D2 GULP1 HHAT HS2ST1 IFT46 IFT70A IGFBP5 IGSF3 ITGA6 KAT14 KCTD15
LAMTOR3 LBH LGALSL LOC105379168 MTA3 MTMR6 MYH10 MYO1B NTN4 NUDT4 PAM PAPSS1 PARVA PDGFD PLEKHG1 PLK2 PLPP3 PRICKLE1 PRKD1 PRSS35 PTPRA PTPRF PTPRG PTPRK RAVER2
RBMXL1 RPS6KC1 SH3RF1 SHROOM2 SLC2A10 SLC30A9 SNX19 SULF1 SULF2 TBCEL THSD1 TMEM135 TMEM181 TRAPPC11 TSPAN2 VEZT ZFP90 ZNF10 ZNF155 ZNF256 ZNF260 ZNF354A ZNF433 ZNF443 ZNF606
ZNF607 ZNF658B

Gene set: Inh L5-6 LAMP5 CRABP1 - Brain
